# autosomal recessive intellectual developmental disorder 75

Organism: Mus musculus
Source: Alliance of Genome Resources disease annotations
Evidence codes: IEA electronic annotation

An autosomal recessive intellectual developmental disorder that is characterized by global developmental delay apparent from infancy or early childhood and moderate to profoundly impaired intellectual development and that has material basis in homozygous mutation in the PIDD1 gene on chromosome 11p15.

Associated genes (1):
- Pidd1 (p53 induced death domain protein 1): implicated via orthology, IEA based on PIDD1 (Hsa)

Identifier: DOID:0081234
Synonyms: Intellectual Developmental Disorder, Autosomal Recessive 75, with Neuropsychiatric Features and Variant Lissencephaly; MRT75; PIDD1-ASSOCIATED NEURODEVELOPMENTAL DISORDER; PIDD1-related condition; PIDD1-related disorder
Parent terms: is a lissencephaly; is a autosomal recessive intellectual developmental disorder
